TG(14:1(9Z)/20:2n6/22:6(4Z,7Z,10Z,13Z,16Z,19Z))
Homo sapiens, Harmonizome dataset HMDB Metabolites of Enzymes

Link: http://www.hmdb.ca/metabolites/HMDB48136
Set type: metabolite
Association: protein-metabolite associations by manual literature curation
Measurement: association by literature curation

Genes (34):
- APOA1 (apolipoprotein A1)
- APOA4 (apolipoprotein A4)
- APOA5 (apolipoprotein A5)
- APOB (apolipoprotein B)
- APOC3 (apolipoprotein C3)
- APOE (apolipoprotein E)
- CD36 (CD36 molecule (CD36 blood group))
- CEL (carboxyl ester lipase)
- CES1 (carboxylesterase 1)
- CETP (cholesteryl ester transfer protein)
- CPT1A (carnitine palmitoyltransferase 1A)
- CPT1B (carnitine palmitoyltransferase 1B)
- CPT2 (carnitine palmitoyltransferase 2)
- DGAT1 (diacylglycerol O-acyltransferase 1)
- DGAT2 (diacylglycerol O-acyltransferase 2)
- LIPA (lipase A, lysosomal acid type)
- LIPC (lipase C, hepatic type)
- LIPE (lipase E, hormone sensitive type)
- LIPF (lipase F, gastric type)
- LIPG (lipase G, endothelial type)
- LPL (lipoprotein lipase)
- MGLL (monoglyceride lipase)
- MOGAT1 (monoacylglycerol O-acyltransferase 1)
- MOGAT2 (monoacylglycerol O-acyltransferase 2)
- MOGAT3 (monoacylglycerol O-acyltransferase 3)
- MTTP (microsomal triglyceride transfer protein)
- P4HB (prolyl 4-hydroxylase subunit beta)
- PLB1 (phospholipase B1)
- PNLIP (pancreatic lipase)
- PNLIPRP1 (pancreatic lipase related protein 1)
- PNLIPRP2 (pancreatic lipase related protein 2 (gene/pseudogene))
- PNPLA3 (patatin like domain 3, 1-acylglycerol-3-phosphate O-acyltransferase)
- PNPLA4 (patatin like domain 4, phospholipase and triacylglycerol lipase)
- SLC27A1 (solute carrier family 27 member 1)
